pontocerebellar hypoplasia type 1B
Xenopus laevis, Alliance of Genome Resources disease annotations

A severe pontocerebellar hypoplasia that is characterized by hypotonia, progressive microcephaly and developmental delay, has material basis in autosomal recessive inheritance of mutation in the EXOSC3 gene.

Identifier: DOID:0060266
Synonyms: EXOSC3-RELATED CONDITION; PCH1B
Parent terms: is a autosomal recessive disease; is a pontocerebellar hypoplasia type 1
Evidence codes: IEA electronic annotation

Associated genes (1):
- exosc3.L (exosome component 3 L homeolog): implicated via orthology, IEA based on EXOSC3 (Hsa)
